Gene list: Hemorrhage (part 2 of 2)
Species: Homo sapiens
Database: Harmonizome dataset CTD Gene-Disease Associations
Description: loss of blood from the vascular compartment to the exterior or into nonvascular body space as a result of rupture or severance of the blood vessels (Mammalian Phenotype Ontology, MP_0001914)
Link: http://ctdbase.org/detail.go?type=disease&acc=MESH:D006470
Set type: disease
Association: gene-disease associations by manual literature curation
Measurement: association by literature curation

Genes, continued:
RHBDF1, DIDO1, NXF1, POLH, ATOX1, RBM33, NPDC1, TNFSF14, HOMER2, RFK, COBL, PCOLCE2, GASK1B, TBL1X, CCNT2, WIPF1, SYT12, SUOX, SRD5A1, MAT2A, CENPA, CCR1, PRKAR2B, STK11, HSD17B12,
CTF1, GK, TSHR, UQCRC1, STK39, CYP7B1, PPP1R3C, EGLN3, ANPEP, IFIT3, CYP3A7, ATP2B1, TTK, NOX3, CLUL1, BPI, NAF1, TXNDC15, TCF20, TNNT1, PPAN, DOCK9, QDPR, MR1, GGPS1,
RNF19B, CLK4, PURA, CD302, ST8SIA2, LMO4, PDLIM4, NECTIN2, COL4A6, MED13L, ING1, PHLDB1, SRPK1, TOB2, MACROH2A1, PIN1, EIF4G3, TSC22D2, CYB5R1, CXCL5, TSPO, IFI30, PLA1A, ELL2, EIF1,
LAPTM5, ELAVL1, NEDD4, DUSP2, APLP2, TSR1, DIS3, NIT2, ZNF367, CLPP, PRPF3, PEX11B, PUM2, TESK1, EIF3E, AP3S2, SPAG1, ACY3, MRPS34, HMGN5, NUDT16L1, GNAT2, KATNAL1, UST, ACVR1B,
SMAP1, SLC26A5, COL4A4, RNF24, LRRCC1, OVOL1, ABHD15, ARHGAP19, STAC3, OLR1, DUT, ERO1A, CXADR, RFC5, INHA, PGM1, SLIT2, HRK, KIF22, CAD, DLAT, DAP, CCNL1, ATP5MC1, FEN1,
GSTM4, IFI35, SRSF11, CLYBL, SEC14L1, H4C8, SH3BGRL, TROAP, PCYT2, PPP2R1B, HSPB7, PIP4K2A, CHRM5, REV1, PDE10A, DNAJB5, MMP15, CLN8, NMU, TUSC3, ARRDC4, FLI1, PEMT, SLC35D1, MLLT3,
RPS16, IRF2, HTR1A, NT5DC2, EMP3, H19, KRT7, INCENP, CHAF1A, ANKRD12, BMPR2, PCNP, PDXP, PWP2, MAD2L2, DHH, MRPS16, CEP76, TBCEL, MAN2B2, CDC42SE2, PRXL2A, WNT9A, P3H2, SOST,
RPP25, TP53INP2, DERL3, NUDCD1, TUB, SIRT4, IMP3, NOL6, ADTRP, PRMT6, SEC23IP, RELL1, IFT27, ACP6, SMC5, CARM1, GPRASP3, GPR39, NTRK2, APOC3, RACGAP1, ACSL3, ATP5F1C, WNT2, RASA3,
RAPGEF2, PLCD1, ZFPM1, SMAD5, NEK4, SCLY, AGPAT2, DLG4, MMP16, ETF1, GRM2, ST8SIA4, GMPPB, CORO2A, RETREG1, PIPOX, TACC2, SP7, EHD4, BNIP2, TIMM23, PALM2AKAP2, RAB11A, LAMA1, SEPHS1,
NCOA1, GCG, WFDC2, MT1F, PSMA5, AMACR, DPYSL2, BSG, H2AC6, CHORDC1, PPM1D, PDPK1, STAT2, CYP4A11, LHCGR, PCDH20, ITGA11, PRAG1, SFR1, CERS2, DDX39A, SYTL1, SSH3, DNAJC30, JAK2,
LPCAT3, USP9X, VAV2, PLD3, EPHA4, RAD54B, PTPN21, BMPER, CHCHD10, TMED5, KPNA4, BPTF, IRX3, TMEM140, BACH2, SLC3A1, TIAM1, PGAM2, EPS8L2, THPO, FOXC1, PAPOLA, USP7, CEL, PFKL,
PRKACB, LCP1, FOXM1, AOX1, SFPQ, ZNF652, CD247, MRPS2, MRPL15, AKIRIN2, NIPSNAP2, TMEM53, QRSL1, RRP15, YIF1A, CA14, PKP3, ARHGEF5, RBM19, SCRG1, TSPAN6, GGTA1P, ZMYM6, NTM, CHRM2,
FGF7, RXRB, ACAT2, PDK2, SERPINB5, SPDL1, HOXA1, DST, PRKACA, GOT2, COL14A1, INPP1, AMH, LRP4, FAM111A, P2RX2, ABTB2, CYP2R1, CSF2RA, GRK2, CDCA7L, CPM, MFN1, LRIG1, FARSB,
TAX1BP1, GPI, COX8BP, EHD1, RBM14, PTER, AGL, LACTB2, PSME3, DAD1, CD70, HEY2, ZC3HAV1, SST, PBK, SLC6A3, NAMPT, ROCK2, SLC27A1, SSTR2, TPD52, TUBB2B, LAMA3, SPRY2, CTSS,
PRKDC, NCOR1, ISLR, SERPINA4, MUC13, RGS13, ZNF217, USP31, PUM1, FAM114A1, RDH16, FLOT2, TCEAL1, DDX27, RAB3IP, MDFIC, FN3K, RNF11, MRPL1, KIFC2, WDR47, MANSC1, ACAD8, NAGA, TUBB1,
SCCPDH, SIN3A, NOP16, PELI2, RSRC2, PAQR9, SLC31A2, ARPP19, RPL8, MIR34A, RPA3, ACSM3, NUP88, CDC27, PLA2G1B, ITIH2, MPZ, MSI2, PCYOX1, TGOLN2, ELF1, IL12RB1, MRGPRF, SNAPC2, ZNF703,
TSC22D4, KLF16, RTCB, DNAL1, MINDY1, NUP188, CD24, TAPBPL, CHKA, AK1, CIAO1, DNAJB6, KIF15, RPS6KA1, CEP20, ATXN7L1, IFITM1, USP28, ESPL1, APMAP, PPIL6, RECQL5, GINS2, MIGA1, DIO2,
TP53I13, DPPA4, GABRB2, ASB12, VSTM2A, CELF6, KIFC1, GLO1, AK2, SLC7A2, ADRA1D, MITF, H1-0, SLC5A1, PA2G4, POLD1, ATG5, ATIC, OMD, ARHGEF2, MGAT2, ARL4C, NRGN, NPL, SPAG9,
MAP2K7, MYO1E, RASSF4, TUFT1, TJP3, AMD1, H2BC5, PRKAB2, HES5, ADAMTS9, NCALD, NARS1, GNAI3, AASS, COX8A, PDE11A, EAF1, WDR19, MOG, TCAP, RNF125, BCOR, SNAPC1, PCMT1, TCIRG1,
TAGLN3, RARS1, TP53BP2, SYNM, TSPAN33, VAPB, PHYHD1, LDLRAD4, EYA3, MICB, ANKRD46, RBM38, ABCA7, REM2, MCOLN1, SUSD3, NUDT9, TRIM36, PKDCC, SOX7, PTOV1, PLEKHO2, U2AF1, TUBA3E, PDE1B,
GABARAPL2, RBM47, OPN3, TMEM116, ARL8B, TEX261, LDB2, GPX8, SLC19A1, TACR1, LAMB3, CD59, RBM3, NTRK1, USP2, EMP1, PCK2, TRPA1, SLC25A30, NCOA7, PARD3, SERINC2, RGS10, BDH2, CYP2J2,
XPO1, CD34, TSHZ1, OXT, SIRT3, PRICKLE1, ST14, SMPDL3A, CXCL16, PRSS8, FOXP1, LAMP2, TLR3, NFKBIB, STC2, HSPA6, SPATA17, PLSCR3, KRT2, EPYC, UGT3A1, TPK1, ARHGAP30, FAM167A, MIRLET7E,
FSIP1, ZBTB11, CYS1, PROSER2, MPND, ARL10, SLC27A6, KCTD11, DHX38, DCLRE1B, CCNYL1, AURKAIP1, XKR8, GFOD2, VPS11, THAP3, VIPAS39, EXO5, TMEM9B, TMEM231, CCDC124, SYT5, SMIM14, STIM1, B9D1,
GTF2F1, CCDC6, FBXL5, KANK4, ATL1, FSTL3, RBKS, MFNG, LANCL1, C2CD2L, EPHB6, FAM110C, COX11, VRK2, SEC13, VEZF1, FRMD8, GAK, SCG3, ARHGEF1, STAM2, SLC22A17, CDC37L1, PPIL4, MSRB2,
NHSL1, PCSK1N, AVPR1B, APBA3, NDUFAF4, PLIN3, CFL2, CEMIP2, TRMT6, PRR16, ANKRD28, CPEB4, RAB27B, AUH, PNN, RUNX1T1, CAV3, ATP5MC3, YY1, HMGN3, GNAO1, ANKRD10, OGN, PAX8, KRT23,
CAMP, MAPRE1, GOLGA4, MYBL1, AKAP1, COX7B, PTPRE, S1PR3, C6, PCSK9, SPAG5, SLC16A3, ISG20, CLDN3, GJB2, GSTM5, PSMB8, MSR1, TBXA2R, XPC, AKAP9, ADORA2B, TDG, CARHSP1, CBX3,
SLC6A12, DLL1, HHIP, PSMA7, ANGPTL2, UTRN, LATS2, XAF1, IRF3, ARF4, PAK2, MEX3B, PSME4, C2, ARPC2, ARAF, NGEF, PLPP3, RAPGEF6, CD27, LSM6, LIAS, ATP10D, ERO1B, SEH1L,
PITPNB, B4GALT5, ASH1L, GABARAP, INTS7, MRPL23, TTC9, SMURF1, CCDC34, PKN2, RPL39, NOL8, OSBPL8, PID1, BYSL, HNF4G, SPSB2, TLE2, PRRG4, ATP5PB, TRIP10, SLC2A6, STX12, SMPD3, NCOA3,
GABRB1, PSRC1, CYP27B1, MX1, NRAS, HHEX, ITGA1, CPEB2, HOPX, EEF1D, SMAD6, WDHD1, CPQ, F13A1, REEP6, PSEN2, COX17, SARDH, NDUFA7, LBH, ADAMTS5, MERTK, IFITM2, RRBP1, ARHGAP18,
HJURP, DPP7, SLC4A3, TTC19, SIGIRR, RNLS, SVIP, DOHH, TMX3, EFR3A, MAST3, TMEM79, ZNF467, DYRK1B, ADAMTS3, NAGPA, KIZ, GPSM3, IL17A, CPED1, LPAR1, PSMB9, NCAPG, HMGA2, MTTP,
CRTAP, SYT4, CDC42EP5, ABI2, KCNA4, SLC35F2, TPD52L2, UBA1, LIN7B, NIPAL2, DVL2, DNA2, NANS, NAP1L5, RAB8A, PTBP2, SIAE, MANBA, FEM1B, NDUFB4, PBX3, UVRAG, RAB24, UBE2S, EBNA1BP2,
KCNMB4, SNAP23, DENND5A, CHRND, ADAMTS7, CUL4B, MAPRE3, DNM1, ZDHHC14, NDUFC2, RNMT, ORC6, UTS2, PHTF1, L3MBTL3, ANO3, NIN, FAM234B, EEF2KMT, B9D2, ATAT1, NAA60, FYB2, UBE2QL1, CKS1B,
SLC7A1, GRIN2C, PPP3CB, FUBP1, UBA52, RARB, TSLP, GNA12, EXOSC2, CMPK2, SPTLC2, RIGI, DDX21, FTCD, TYRP1, SLC16A7, DUSP14, P4HA2, SLC67A1, ACOT7, CDC7, GNAI1, RPS10, TOPBP1, FAM107B,
SPC24, TNFRSF11A, PAPSS2, SLC39A14, FGFR4, ADH1A, SLC6A8, MECP2, NFYB, PDGFC, SERPINI1, DACT1, CAVIN2, CDK5R1, MTHFD1L, NUDT7, SPRY4, SYNJ2, GAS5, ELOVL3, VPS13B, MPHOSPH6, KCNA2, HPCA, NDE1,
PLCL1, EBPL, PDZRN3, CTTNBP2NL, CNKSR3, NUP98, CLIC3, PREPL, HSF2, GOLT1B, USO1, PDE8A, FEM1C, DGKZ, AGFG1, NAPA, SAXO6, VARS1, PARM1, ANKRD17, UBE2V2, PHKG2, GCSH, CYP2U1, DCUN1D4,
ATE1, AIG1, TRIM14, MTDH, GGCX, KBTBD11, SAC3D1, SELENOS, POLR2F, DEPDC7, GNPDA1, HSBP1, TBC1D1, DDIAS, ACYP1, FMO4, SYNCRIP, TPX2, TACC3, UCP3, S100G, TRIP13, CDKN2C, ASAP1, SLC5A12,
SPRYD4, CAPSL, NPTXR, ABCB5, COPS8, NOSIP, KLHL41, TM2D3, PAQR4, TRPM3, GEMIN8, DDX59, POLM, ICAM4, POLR1E, MARVELD2, SGCE, HIC2, FTSJ3, TSFM, ADAT1, PMEL, TTLL1, RDH14, KATNA1,
MFF, EGFL6, PDE6A, DGUOK, SEMA3G, ALKBH5, C21orf91, GPR87, TOX4, METTL8, COASY, ASB7, ADARB1, ACY1, PRKD3, CRELD2, PLCE1, SLC22A9, PCOLCE, CGREF1, H1-2, MIR21, COL11A1, RUNX1, SERPINA7,
HSD17B1, SMPD2, TSPAN13, MND1, KDSR, PCBP4, ITM2A, RCOR2, FIS1, OTUD7B, SPTBN2, PBXIP1, UFM1, JPH1, CSTF2, HNRNPH3, NXN, HAX1, EBI3, PRKX, NDUFB3, ECHDC2, STEAP3, CPSF6, ERP44,
VAMP4, ASB13, RAB3A, PRICKLE2, RCL1, DNER, GOLGA2, FPR1, CUL5, KIFAP3, PANK3, GABRB3, ECE1, SMAD4, GLUD1, CRAT, INMT, FANCA, CREG1, SLC6A13, ADAM8, FRZB, RORC, SCPEP1, SVIL,
GLRA1, PLPP1, TRPV6, OLFM1, TTN, PPP3R1, KLF15, SERTAD1, IDO1, KRT19, LRP1, HK1, CDCA8, XPA, SREBF2, ITGA7, CAMKK2, EVI2B, PLA2G6, ZNF655, HM13, ATAD2, FBP2, ANKRD13C-DT, HHAT,
TMCC2, PRF1, MAPK11, LPAR4, CEP78, XYLT1, TAFA5, RARRES1, CCDC136, PLAAT3, ROGDI, TNS3, PPT2, SLC16A10, GOT1L1, ABCC9, TRAP1, CLDN2, CLIP2, PHKA1, RANBP1, CCDC126, TIMM21, CYP21A2, MYO5A,
GSDMD, CAMTA2, CAMKMT, DRC8, FNIP2, ZNF385B, NOC2L, PIEZO2, SH3GL1, SPNS2, GPR27, SLC25A44, CPNE4, ANKIB1, SETDB2, RNF181, PHF13, PHACTR2, FANCL, EPHA7, FBXL20, SNCB, PNPO, NIF3L1, AHCTF1,
STAMBPL1, GPR19, CUX2, ME2, DDX39B, MOXD1, UBR4, CCNI, ASCL2, COPB2, SPINT1, KISS1R, CDK14, WWC1, MAGED1, NDUFA1, DNAJC1, SH3BGRL3, EFNA5, TNRC6B, PEX3, DEPDC1, SEMA3A, LRR1, SLC12A7,
PHLDB2, ADI1, DDX18, PILRA, YPEL2, KCNMA1, MAP3K8, GHRL, CCNI2, SLX1A, CCZ1, ZDHHC24, MEIOB, OLFM2, CHODL, DMAC2, MISO1, PABPC4L, SEC61A1, RIPK2, CXCR1, IFI44, PCTP, ALDH18A1, PMEPA1,
CRK, FDX1, PON3, DNM1L, RUNX3, GLI2, GLI1, GPSM2, RPS3, NR1D2, PPIA, SLCO2B1, DAB2, KRT10, SPC25, ADRA2B, TMC5, EPRS1, CLPX, GABRP, GNG2, WNT2B, RDH10, SLC39A11, TNK2,
BACE2, GLCCI1, ARAP2, TLE3, RAB11B, ZIC1, PCBP1, RPS9, WNT10B, RTN1, IMPACT, RUFY3, TRIM25, ITPK1, UCHL5, HDHD3, ISOC1, SAA4, GPHN, GOLM1, CDCA3, ITGA3, PECR, LRAT, FANCI,
HNRNPK, GREM1, LRG1, ST3GAL5, PTH1R, STAT4, DEFA5, ZNRD2, LSAMP, SCRIB, KLHDC8A, USP12, USP11, RNF126, FZD10, ENTPD3, WDR43, TM9SF1, SHLD2, TESK2, GRAP2, KCNH5, IGDCC3, SYNRG, RPE,
TBL3, CEP41, CCDC138, LUZP1, CLCN6, NOC4L, ALYREF, ORAI3, ELMO3, RAB17, UPK3A, FRMD3, DPF2, STXBP2, C1QL3, SH3D19, NPVF, HSPA4L, CISH, EXO1, FCER1G, WWOX, GLIPR1, CH25H, MAP4K4,
CSNK1D, PER3, CORO1A, NNT, CCL8, SCARB2, SOX18, ALOX12, SRSF5, CARS1, ATP2B4, SLC25A5, PDSS1, MEIS1, ACTN2, DPH5, INPP4B, WDR46, ADNP, CLIC5, BAG4, FZD8, TMEM45A, SGCB, RTP4,
MYL6, SLC43A1, CAMK1D, H2BC12, GFI1, TFB1M, GFOD1, EPC1, EHD2, HEATR1, DNAJC5, PRKAG2, NKX2-1, PIK3C3, MYH14, HEBP1, SAMD9L, GTF2B, PIP5K1B, FZR1, MUC5AC, NFKBIE, HSD17B6, QSOX1, MT1H,
TIMELESS, PABPC1, SLC34A1, GDI1, MMAB, AGPS, SEC14L2, SERPINA5, ANP32B, THOP1, CASP8AP2, RPL9, LIMK1, NIPSNAP1, GALT, PLSCR4, CD2BP2, CA4, GABRA6, AGTPBP1, IRAK3, BTD, TMEM176B, BOP1, MYCBP,
PLEKHO1, BBS4, IDS, ST3GAL4, PACSIN2, COL13A1, KCND3, NEBL, SLC1A6, FMOD, STX1A, PHF11, ZBTB7B, RNASEH2B, ARFRP1, ZCCHC10, F2RL2, SCRN3, HOGA1, AAMDC, MAN1A2, ARHGAP28, TFG, INSC, MRPL40,
ZMYND19, TAF6, TSPAN31, ALG9, CCNJ, TBC1D20, LRRFIP2, LPAR3, ABCD4, SS18L2, PPP4R4, UGGT1, RSPH1, U2SURP, WWC3, GTPBP6, MGARP, SLC5A11, ARHGEF19, FBXO6, SFXN5, NOL7, ENOPH1, IL11RA, TMEM144,
KIN, RAB11FIP2, ULBP2, UROC1, COG3, MRPL34, SOCS4, ARFIP1, GTF2E2, SLC35A3, TAF10, BNC1, PLA2G7, CNIH4, UPK2, TG, ALDH1L1, TOP2B, SLC39A10, CCT3, RPLP0, SLC22A12, HLA-A, WNK3, CMC2,
LRFN5, SPEF1, SPATA3, CMTM5, IPPK, TLDC2, ARHGEF10L, UNC45A, LRRC57, AARSD1, LONRF2, GPR158, NAT1, RAD51AP1, CSTB, ASPM, NRF1, ATP5ME, FGF5, FNTA, KDM1A, PPT1, AZIN1, PRTN3, PPP1R14B,
WDR4, FXN, SALL1, PSMD7, PALMD, KMO, TLCD1, CHAF1B, GPRC5C, PXDN, CLCN5, RASSF2, GNAZ, SGO2, CRY2, SGK3, CCT5, SLC16A2, KCNJ8, CUL4A, FA2H, ATP5MG, SMARCA5, TAGLN2, TBC1D8,
FH, SATB2, PTGR1, HRH1, KITLG, RETN, SLC23A2, SFN, HYOU1, GATM, LXN, KPNB1, F5, ART5, ERGIC1, NTN1, RNF207, DOCK5, CALR3, ZNF148, HSCB, COQ4, UBE2G2, APOC4, UNC93B1,
TTYH2, ARFGEF3, ARHGEF9, SYTL4, NDFIP1, MCRS1, SLC25A28, CENPV, HAND1, UBE2Q1, NAALAD2, SLC43A2, SLC44A3, SGTA, GLRA3, MFSD6, PCDH8, NDST2, KATNB1, AGMAT, ZNF207, FGD6, MEGF9, NAPSA, NDRG3,
AZI2, MAPKAP1, TLCD3A, TBC1D7, DYNLRB1, TSTD1, GABRG2, TMEM163, MTCH2, CBX4, NPHS2, DARS1, STK10, PLCG2, HLTF, PTPRZ1, ATP5PF, NDUFA13, PDGFRL, DDX1, RCC1, SESN3, RASGRF1, STK4, LZTFL1,
DEGS1, DPEP1, WNT3A, FOXA3, STK17A, STAU2, DNAJC9, DAO, PDE1A, GRHPR, AIMP1, MASP2, SPRY1, SATB1, USP3, RGN, CALM3, CEP55, WSB1, CNN3, SLCO1B3, GLA, CDC37, WIF1, CHST15,
RBM24, ITM2B, UBFD1, TCF7, NPTX1, PLXDC2, SCG2, SUCLA2, SRI, PTPRR, CLIP4, RLIM, PDK3, SH3GLB1, ARHGAP22, KRT4, CCDC80, STK38, DUSP16, MBD2, SEC63, PTGER1, VHL, FLNA, EGLN1,
PVALB, IVL, EIF4A1, PSME1, C9, LY6E, GC, TPT1, RAD9A, SEMA3F, PPP1R16B, EPB41L5, SAMSN1, SKA2, SSBP4, LRRC1, SNCAIP, MIR15B, WAPL, CREG2, MFSD11, DCAF5, POLR3E, PGS1, GRTP1,
DENND4A, PLRG1, PHOSPHO1, RAB39B, GTF3A, EVC, OSTF1, LOXL4, CTDSP1, DHX30, CYP4A22, SURF6, TUBG2, PPP1R7, CDK18, NAPB, FAM89A, ISCU, ETNK2, FBXO8, SNX3, EFNA2, LARS1, LYVE1, HCCS,
VEPH1, PIGK, STAM, ESRP2, TRIP11, PIM2, CCDC88C, VWA5A, STX16, PHF10, ZIC2, MRTFA, TMOD4, ZNF189, TRIM10, ZNF202, SLC60A2, GYG2, OPRM1, SLC17A4, FBXO43, CCDC22, JKAMP, KREMEN1, ZNF507,
JOSD2, CCDC134, SHD, PTPN6, AHSG, SAA3P, ATP8B1, UMPS, AMBP, FLRT2, CTSZ, RAB5A, POLR3K, AQP2, ARHGAP26, REV3L, ROR1, ABHD3, PCYT1A, FGF12, GALNT10, PMS2, EIF4EBP2, KHK, CLCF1,
ITIH1, PALS2, CRYAA, BMP5, RNF4, FOXJ1, EVL, ELK3, FCGRT, VAMP1, MEF2D, WFS1, TPBG, DMGDH, DNM2, TLE4, CREBRF, DUSP3, CLDN11, MAGED2, AIF1, PAFAH1B1, HSD17B10, ITIH3, GNAQ,
CSRP2, E2F2, NSDHL, GREB1, KLK3, APC, CD83, SLC1A1, GTF3C1, NELFA, AMY1A, CHST2, PTPMT1, NKIRAS1, HAND2, SYNGR2, CHCHD2, ARL2, C8G, INF2, HELQ, ISL1, SORCS2, KRTCAP2, IL20RB,
RESP18, UBL5, TM7SF3, SWAP70, BRD1, COIL, PHC2, ZHX1, TBPL1, GNG3, SMYD1, SEC22B, ANKRD13C, ACSM5, KANK2, SLC24A2, AGPAT1, TMSB15A, ZC2HC1A, GPR176, FLNB, XPO5, XPO7, TET1, OGFOD1,
POLR1C, CTPS1, TERF1, COQ2, TDRD3, FLII, KHSRP, OSBPL7, FIP1L1, CREBL2, NPM3, SOX8, ADCYAP1R1, EIF2B2, TMEM147, SRSF4, HYI, IFT20, POLR2E, FAU, NLK, RBM43, ARHGAP12, ARMC10, WBP1L,
SHROOM2, MELTF, ACER3, CNNM2, TUBGCP3, CLEC2D, SLC28A2, OPA1, UOX, GCGR, HDGF, PCM1, CBX7, RAP1GAP, PIK3C2A, COL5A3, PIK3R5, EFEMP2, UROD, CSNK1E, TDRD7, GFPT1, AIFM2, ZDHHC2, NFE2L3,
E2F5, PTPRJ, BCKDHA, CNTN1, KIF5B, ELOVL1, SEC62, DRD4, CYSLTR1, KRT1, GAD2, ESRRA, RXRG, CSNK1A1, NCAPH, P4HA1, ELF3, CXCL11, NAT2, SYT1, CDC42EP3, XRCC4, BEX3, IBSP, AARS1,
PKIB, CSRNP1, MAN2A1, SLC14A1, BAG2, PUS1, ITPKA, CD81, STAG2, PITX2, PARP14, TNFRSF8, SFTPD, CDC45, AKT3, PDLIM5, FGD4, MPST, NDUFS4, ACE2, MT-CO3, NNAT, APOBEC3B, SF3B1, FAM13A,
IER5L, G2E3, RAB32, ASIC1, OTOP2, FAM20A, GFI1B, DOC2A, PRELID1, TRMT10B, ZNF552, CCDC112, CCIN, HERC5, TLL2, FUNDC2, ST18, SLC38A11, MNX1, SUCO, MAP3K9, NT5M, CACNG1, SLC22A13, PLEKHJ1,
AP4S1, RAB9B, MOSPD3, GTSF1, TYW5, DHFR, KRT86, OTOR, LAGE3, ACTR8, RCSD1, C1QL1, ADRA2A, CYP8B1, LRRN1, CDC42EP4, PNO1, RWDD2B, GABRR1, URI1, HOOK1, GLOD4, MAN1A1, UBE2D1, CCDC51,
MRTO4, CARD9, PAQR7, MGAT3, UBIAD1, BCAS1, SYTL5, SYMPK, FAM171B, TFCP2, SLFN5, RIOK2, CCDC82, BSDC1, AGFG2, SLC35B2, DLL4, RAB25, HERPUD2, PRTG, RSPO3, NCBP1, RUNDC3A, GNL2, QTRT1,
ACOT8, GSE1, RASAL1, CASP14, PPM1E, TAF12, ZMYM2, NOC3L, SEMA4G, LSM5, UBAC1, CNPY2, ARHGAP20, RNF38, UTP4, GNPNAT1, NPY5R, IGFBPL1, PLPP5, MICAL1, MAK, PACSIN3, NDUFB10, TMLHE, CLDN14,
PSMA1, TNS1, PSMC4, ASF1B, EEF2K, NR4A3, GDPD3, IL13RA2, TRIM63, LAMA4, CLMN, DLX5, PPIC, AADAC, PREP, PSMD8, HS3ST1, CENPM, TRA2A, PPP1R1A, KLF11, TOR3A, CBFB, RAI14, PICALM,
PDZK1, PIK3CD, GABBR1, CDCA2, BCL2A1, ITGA2B, MARCO, ADCY6, SERPINB8, FOXF2, PRIM1, DNAJC12, PAWR, DEK, CTNND1, NUF2, RCN1, CENPI, CD63, CAPNS1, PSD3, NAB1, KLF12, TINF2, ZBTB10,
ANLN, BMI1, FAM76B, CDIPT, B4GALNT1, UBE2R2, PPP1R14C, SEC14L4, ELP1, SCFD2, NSUN2, YTHDF2, PAQR8, STARD10, IGSF11, COL22A1, LCP2, GTF2A2, KLHL29, RHOG, PRPF18, DERL2, FNDC3A, RRP12, ADAT2,
SMS, KLHL28, USP53, NKG7, DPAGT1, QARS, SCAND1, SF3B3, CAPN10, DYM, EID3, AMY2A, BPHL, LTV1, TTC7B, CRYBG1, PCMTD2, RDH5, DIP2C, PARVB, PI4KB, ERGIC2, RPAIN, TMEM86A, SDSL,
XPR1, IKZF2, SEC61B, N4BP2, CSGALNACT2, SIGMAR1, PTH, PAM, PEBP1, CRABP2, GRM5, FOXA2, SLC6A9, PDE7A, SNCG, NUP153, DRD5, POLD4, GABRD, TRIM24, RAB8B, STARD4, RALA, POLE, HMGN2,
DDR2, SERP1, FGF23, FRY, KLHL11, DDA1, ITGA10, RMDN3, ALKBH8, TTC9B, ITPRIPL2, TENM1, FAM89B, TTLL4, FBXO7, OLFM3, AMBRA1, DDX41, UNK, SPAG7, LSG1, MIR23B, PHF12, HPS4, CNRIP1,
PSMG4, DNAJB12, TTC32, PRSS27, DIS3L, CELF5, DDX49, MTMR3, NTPCR, MBIP, TSPAN9, UNC5CL, GK5, FLAD1, NCKIPSD, CYP26B1, RSAD2, SYT7, CCL26, EFNA4, RAB11FIP1, FCER2, TFE3, ADAR, RLF,
EPB41L3, NUP107, KLHL13, IGSF10, CPXM1, RABGEF1, PIP, LRRC17, WBP1, CLEC4F, POLR3B, TBC1D15, EVA1A, DSN1, CERS5, STON2, PLSCR2, MYF5, RND2, RNF19A, NSD1, HTR2C, ACVR2A, FZD3, LPAR6,
STARD5, GALNT11, SPTLC3, SLC66A1, KCTD1, SLC49A4, RHOD, HOXB9, DHTKD1, NAPG, PRSS35, RAB2A, FMN2, NXT1, TMEM63A, FBXO2, SNTB1, ADH1C, FYRD1, IL17RA, UMOD, TMT1B, GFRA3, MCEE, TSGA10,
NXPH3, LIPH, SPOCK3, STK40, SRPX2, SEMA3E, METTL1, TMEM106C, SPCS3, BNC2, ACTN4, GPC3, VSNL1, UBQLN1, RABGGTB, EDN2, CUX1, FXYD3, FNDC3B, ITGB3BP, GCKR, VAMP8, PDLIM2, YARS1, NDUFAB1,
NUP58, LPIN2, RPL10A, PDE4A, MAP3K14, CSNK2A1, HSD17B7, IL33, ZMAT3, NFIX, HPGDS, APOC2, ITSN1, CD53, SYNE2, SYN2, TYRO3, GMFB, TRPV2, UBE2H, GABRA1, CABLES1, ATXN3, SLC26A4, HLF,
TLR1, RNPEP, LAMA2, PROX1, CHP1, KRT6A, PRSS12, PTPN18, DENND2D, PPP1R13B, KLHDC3, PGPEP1, COL27A1, CAB39, COX7A2L, LHX8, PRUNE2, HK3, BPNT2, PCDH17, ZFTRAF1, CDH16, TMED4, PRUNE1, PRKG2,
PRKRA, QSER1, CGN, PIAS3, EIF3I, ZFYVE16, ZFX, GRM7, TTPAL, MPP1, STK3, MYOM1, PLXNB1, MFAP5, CPNE3, MRPL45, AIP, E2F4, NARF, SLC25A16, NDUFA10, UTP20, OLA1, CD79A, S1PR5,
MNAT1, MIS18BP1, PPM1H, STYX, UNC119, CYP2A6, RIOX2, GOLIM4, MARCHF2, LRP10, PAH, PIK3CA, REG3A, RAB33A, TBC1D10B, AGR3, FADS6, GPIHBP1, TMEM243, JTB, PARS2, ZNF22, PRR18, MED26, ELP5,
RPRML, HS6ST3, PLD6, ABCB8, ZNF276, DALRD3, UTP14A, TMEM203, ZFPL1, PRDM4, POLDIP3, ABHD17B, SMG5, LYZL4, FAM161A, HCST, TUT1, ARV1, SNRPC, CCDC15, INO80E, LRP1B, GZMM, TMEM41A, MON1B,
LTK, LPIN3, AEN, CD28, DLX2, DDHD2, AFAP1L1, SLC4A1AP, LRRC40, ACBD3, NAV2, TIMM10B, ARL6IP6, PYGB, GALE, DHRS7, CORO2B, YIF1B, WWTR1, RNF41, SPINK1, TANGO2, NSF, SFTPA1, DLGAP5,
HBP1, BMP6, MIR146A, BEX4, ASTN2, CDC42EP1, OSR1, MT-ND6, NOTCH4, CHKB, SLC22A23, MAGOH, BRD4, ECE2, ZP3, SMYD2, PSPC1, EXOSC5, SEMA7A, NRBP2, PIK3C2B, ATP6V0D1, MMP17, GNB4, CLN3,
EPPK1, PLS1, OPHN1, FCGR3A, EYA1, SPDEF, SH3GL2, ABCA3, IFT122, CLCN7, LGI1, ACKR5, PNRC2, MARCHF7, LYST, CTHRC1, TXNDC5, BPGM, CEP68, BLMH, FPGS, SLC12A8, GMPR, GPR88, SYT11,
RAB3C, SIDT2, RAB3GAP2, RICTOR, TRIM50, ICMT, TMEM107, SEC11C, AKAP8L, GREM2, SLC38A10, CCDC90B, GMPPA, TIMM8A, SNX6, LRRC59, NECAB1, SOX6, FIGN, PIK3AP1, MIP, CNMD, SHROOM3, BTNL10P, ZXDA,
SLC25A18, COX6A2, TFAP2C, MAPK12, PPP1R12A, ZNF235, OSGIN1, CDH3, LY86, ZNF280B, PSMB7, SH3KBP1, NCOA4, RPL5, APOM, CLEC7A, LSR, KCNJ11, PFKFB1, ETV4, SMO, CSE1L, LIMA1, KDM3A, PTPRG,
MSX2, SACS, DTYMK, SAA2, TSPAN8, CHRM3, PSMB5, CEBPG, CENPE, RBL1, NISCH, CCR3, DKK3, IL10RB, ARRB1, FLNC, TOMM20, HEPH, NKX3-1, RCAN2, PAEP, SLC18A1, SUGCT, ADCY1, SIPA1L1,
MOBP, PPA1, KRIT1, EPHA3, DDX24, APLNR, LAD1, TAF7, PDCD10, TIGAR, MYBPH, MAPK8IP3, C4BPB, RNF146, MSRB3, GRM8, ARHGEF26, MLF1, RO60, SLC46A3, LRRC8D, CD5, AKAP8, GUK1, REG3G,
FAM43A, HLA-DRA, CABYR, SRGAP2, NDN, ABCA8, ZCCHC24, SLC7A6, TMEM33, CDCA4, APBB1IP, SERINC5, GPBP1, FBXO31, ATXN10, CIB2, DYRK3, MYL4, KDM5A, GYS1, CHD1, CAP1, YKT6, RPL36, NDUFA6,
MED10, BCS1L, SART1, ZBTB43, SPSB4, BCAP29, MRPL4, ARID4A, CLDN23, SPAG4, PPP2R2D, TMEM47, RPL26, LEAP2, ABCG8, HMGA1, RCAN1, FOXJ2, ATP6V1B1, EEF1AKMT1, CTSG, CNTNAP1, TMEM267, NUFIP2, CABP1,
FBXO34, TMEM259, ZXDC, FAM117B, BCAP31, FEM1A, SNF8, PLAG1, PLCH1, SOX12, LYPD6B, GLYR1, ASPHD1, ICOSLG, TOP3B, PLEKHA7, WNT16, KLHDC7A, LMBR1L, COPS6, SNAPC4, PCYOX1L, SPIRE2, C1QTNF12, TTYH1,
TMEM150C, MCF2, PAOX, PAQR6, MED23, SNX19, EEF1AKMT2, KANSL2, FAM169A, MRPL28, NFU1, NECAP2, SENP8, OTUD6B, ARHGAP35, MARCHF1, SRFBP1, ZZZ3, TARS3, SEMA3D, STIMATE, XRCC6, NSD2, RGCC, SLC11A1,
SCNN1G, TACSTD2, SEMA3C, PPP2R2B, ARID1A, CHRNA3, UBD, CYB5R3, SLC6A4, COBLL1, MCCC1, DCC, TEAD1, XK, CHN1, PAG1, RORB, MT1M, POPDC3, GRM3, SH3RF1, SENP1, TUBE1, TNFSF13B, RMND5A,
STX1B, BANP, DENND2B, CDC42EP2, MLYCD, PLCD3, DMRT1, SLC17A8, TRAK1, FGFR1OP2, SSB, EMILIN1, NEDD8, HDAC9, ARIH2, BAG5, ARHGEF6, PIK3C2G, UCHL3, GALNT2, FXYD6, CENPW, HIC1, HSPBAP1, NRXN2,
RRP1B, MFAP3L, SHB, NEB, RTN4IP1, LYNX1, VRK1, KDM6A, KMT2E, NME6, PDZD2, QKI, TRIM13, PLIN5, INHBC, CDK5RAP2, MBD3, CMTM7, MIB1, C1QTNF5, TLCD4, ABCB10, PAFAH2, PES1, ZMYM3,
CCNL2, SLC2A8, GPR37, AK5, TGIF2, BLCAP, TRH, LRP8, ARNT2, PAPPA, PERP, RPL27A, CBLB, FGL2, RAD23A, PRKCH, ATP2B2, IL16, HNRNPU, HDAC5, TM7SF2, SLC10A2, LGALS8, DICER1, NF1,
MTHFD1, BAZ1A, MECOM, CLK2, LMX1B, CYTH4, PPIE, SCX, SNRPB2, GALNT15, SLC25A21, MACC1, CHRNB3, SPHK2, SLC2A12, ZNF45, LINS1, SYT3, CSNK1G1, TMEM256, SIPA1L2, RAPGEF3, TPSAB1, H1-3, LHX5,
HOXA3, AMMECR1, HS6ST2, AFG2A, MRPL13, ENTPD8, NUS1, FASTK, SLAIN1, GAR1, SCRN2, OAZ1, CRYBB1, SNHG7, STK16, GAB2, APPL2, CLK3, PISD, STARD13, TMX1, ASAH2, LONP1, GMIP, CD3E,
MAFB, METTL16, MASTL, CCDC86, DGKI, EXOC6, SURF1, ATOH1, AAMP, TRUB2, TTLL7, EIF6, EDEM2, GLCE, CEP290, RCBTB2, SPINK4, BABAM2, ADAMTS2, DNAJC4, TANC1, RILP, BBS9, RPS6KC1, SCYL1,
STXBP4, SSBP2, TOX, PSME2, POLD2, VPS72, ANKRA2, SRP72, BCL11B, RAG1, SND1, CIP2A, SLC17A9, FAM241A, ANKRD50, MAP3K13, DHDDS, ZFP64, LPAR2, SLITRK6, CBFA2T2, SNRNP48, MSTO1, MSANTD3, VPS37C,
DDX51, INTS2, FAM216A, ASCC2, NAXE, PDCD2L, SERTAD3, UBXN6, SPRTN, SLC18B1, ZNF608, RTTN, PRRC1, CYP4B1, SOX11, ZEB2, SLC9A1, SERBP1, ITPR3, BHLHE41, TNNC1, SI, PROM1, ART4, MAP1A,
PCSK1, ZNF415, ERF, AP2B1, NRIP3, ZNF428, SSR2, KLF3, PSMD3, PRSS53, ARPC4, GIT2, TPH1, CXCL6, COXFA4, DPYS, IFT25, RAB10, NUP54, ACOT9, FYB1, RPL19, B4GALT6, CCR9, DSTN,
SMPX, DUSP9, GLP1R, LDB3, CAPN6, TBCE, FKBP14, SKI, MAMDC2, UIMC1, BCO2, HIP1R, SUN5, NPC1, KRT36, FSHR, AQP7, POLG, SCN5A, ZBTB6, CASP10, FIZ1, TBL1XR1, THSD7B, UPK1B,
TMEM69, TMPRSS15, RNASE2, TGS1, SLC35F3, MNDA, CASTOR1, TSPYL1, RELT, CRISPLD1, DIPK1B, TBC1D14, NSUN5, MTO1, PDCD7, SLITRK5, TNFRSF10C, ZC3HAV1L, TMEM88, TMEM87B, EN2, SETD2, CENPT, WDR54, CA1,
RSPO1, BHLHE22, LRRC8E, EGFLAM, RASL10A, TMEM141, BBS1, FARP2, RANBP6, GNPDA2, CASKIN1, DDX31, FASTKD3, CWF19L2, UNC5A, LRRN4, HLA-B, CYTH2, HSPBP1, MFSD12, GPATCH2L, PHOSPHO2, FEZF2, SEZ6L2, RPRD1B,
RPP21, CSNK2A2, IKZF5, CLCN3, MRPL27, LONRF1, LCN12, MITD1, LDLRAP1, DRAM2, LRRC58, ZDHHC6, BUD23, CPNE2, CELF4, HMGXB4, FHIP2A, PIGN, IMMP1L, CACNA1G, TMIE, NHLRC3, SH3TC1, GAREM1, ASB3,
IFNGR2, BTBD9, LASP1, MBNL2, SLC25A1, ANXA8, GRIN2D, TCOF1, MTARC2, GBX2, GLIPR2, CLSPN, PXMP4, ULK1, TMCC1, ZHX2, MPZL2, TAF9, PCF11, CDH8, KCNJ16, KCNJ15, MMP19, APLP1, NDUFB6,
NRXN3, LPGAT1, FBLIM1, HIPK1, CCDC85B, WLS, SLC30A7, PDE7B, RYBP, NUAK2, TRIAP1, MYO7A, COL4A5, PLPPR1, NKX2-5, PDE9A, BAZ2B, CREB3L3, TIMM13, FOXC2, GCA, ACER2, PRRC2C, LAT, GNMT,
SLC38A2, HTR1B, OPTN, HNMT, DMBT1, SGMS1, DNAJA2, HEY1
